# Stargardt disease 3

Organism: Homo sapiens
Source: Alliance of Genome Resources disease annotations
Evidence codes: IAGP association of genotype and phenotype

A stargardt disease that is characterized by macular pigmentary changes and yellow flecks and macular retinal pigment epithelium defects and has material basis in heterozygous mutation in the ELOVL4 gene on chromosome 6q14.

Associated genes (1):
- ELOVL4 (ELOVL fatty acid elongase 4): implicated, IAGP

Identifier: DOID:0061238
Synonyms: Macular dystrophy, autosomal dominant, chromosome 6-linked,; Macular dystrophy with flecks, type 3; Stargardt-Like Macular Dystrophy, Autosomal Dominant; STGD3
Parent terms: is a Stargardt disease
